Organism: Rattus norvegicus
Source: Alliance of Genome Resources disease annotations
Evidence codes: IEA electronic annotation

Associated genes (1):
- Mpz (myelin protein zero): implicated via orthology, IEA based on MPZ (Hsa)

Disease: Charcot-Marie-Tooth disease type 2J
A Charcot-Marie-Tooth disease type 2 characterized by hearing loss and pupillary abnormalities and has material basis in heterozygous mutation in the myelin protein-zero gene (MPZ) on chromosome 1q23.
Identifier: DOID:0110157
Synonyms: axonal Charcot-Marie-Tooth disease type 2J; Charcot-Marie-Tooth disease type 2 with hearing loss and pupillary abnormalities; Charcot-Marie-Tooth neuropathy type 2J; CMT 2J; CMT2J
Parent terms: is a Charcot-Marie-Tooth disease type 2; is a autosomal dominant disease; is a sensorineural hearing loss
